Organism: Homo sapiens
Source: Harmonizome dataset GAD Gene-Disease Associations
Set type: disease
Association: gene-disease associations curated from genetic association studies
Measurement: genetic association by data aggregation from genome-wide association and other genetic association studies

Genes (23):
- PRSS3 (serine protease 3)
- SPINK1 (serine peptidase inhibitor Kazal type 1)
- GP2 (glycoprotein 2)
- SOD2 (superoxide dismutase 2)
- IL1B (interleukin 1 beta)
- TNF (tumor necrosis factor)
- CAT (catalase)
- CASR (calcium sensing receptor)
- PRSS2 (serine protease 2)
- IFNG (interferon gamma)
- IL6 (interleukin 6)
- GSTP1 (glutathione S-transferase pi 1)
- PRSS1 (serine protease 1)
- CXCL8 (C-X-C motif chemokine ligand 8)
- ICAM1 (intercellular adhesion molecule 1)
- VEGFA (vascular endothelial growth factor A)
- TPST2 (tyrosylprotein sulfotransferase 2)
- GSTM1 (glutathione S-transferase mu 1)
- CFTR (CF transmembrane conductance regulator)
- GSTT1 (glutathione S-transferase theta 1)
- CTRC (chymotrypsin C)
- TGFB1 (transforming growth factor beta 1)
- IL10 (interleukin 10)

Gene list: pancreatitis, chronic
